Relations of Homo sapiens VIRMA in curated interaction databases, through Pathway Commons (part 1 of 4)

VIRMA interacts with AAK1 (BioGRID) [PMID 29507755]; AAR2 (BioGRID) [PMID 29507755]; AARS1 (BioGRID) [PMID 29507755]; AARS2 (BioGRID) [PMID 29507755]; ABCB6 (BioGRID) [PMID 29507755]; ABCB7 (BioGRID) [PMID 29507755]; ABCC1 (BioGRID) [PMID 29507755]; ABCC4 (BioGRID) [PMID 29507755]; ABCE1 (BioGRID) [PMID 29507755]; ABCF1 (BioGRID) [PMID 29507755]; ABCF2 (BioGRID) [PMID 29507755]; ABHD15 (BioGRID) [PMID 29507755]; ABHD2 (BioGRID) [PMID 29507755]; ABL1 (BioGRID) [PMID 29507755]; ABL2 (BioGRID) [PMID 29507755]; ABLIM1 (BioGRID) [PMID 29507755]; ABR (BioGRID) [PMID 29507755]; ABTB2 (BioGRID) [PMID 29507755]; ACACA (BioGRID) [PMID 29507755]; ACACB (BioGRID) [PMID 29507755]; ACAD9 (BioGRID) [PMID 29507755]; ACAT1 (BioGRID) [PMID 29507755]; ACBD3 (BioGRID) [PMID 29507755]; ACLY (BioGRID) [PMID 29507755]; ACO2 (BioGRID) [PMID 29507755].
VIRMA interacts with ACSL3 (BioGRID) [PMID 29507755]; ACTB (BioGRID) [PMID 29507755]; ACTC1 (BioGRID) [PMID 29507755]; ACTN1 (BioGRID) [PMID 29507755]; ACTN4 (BioGRID) [PMID 29507755]; ACTR1A (BioGRID) [PMID 29507755]; ACTR1B (BioGRID) [PMID 29507755]; ACTR2 (BioGRID) [PMID 29507755]; ACTR8 (BioGRID) [PMID 29507755]; ACVR1 (BioGRID) [PMID 29507755]; ACVR2B (BioGRID) [PMID 29507755]; ADAM20 (BioGRID) [PMID 29507755]; ADAM20P1 (BioGRID) [PMID 29507755]; ADAM22 (BioGRID) [PMID 29507755]; ADAM9 (BioGRID) [PMID 29507755]; ADAMTS1 (BioGRID) [PMID 29507755]; ADAMTS15 (BioGRID) [PMID 29507755]; ADAMTS3 (BioGRID) [PMID 29507755]; ADAMTS5 (BioGRID) [PMID 29507755]; ADAR (BioGRID) [PMID 29507755]; ADARB2 (BioGRID) [PMID 29507755]; ADAT1 (BioGRID) [PMID 29507755]; ADCY3 (BioGRID) [PMID 29507755]; ADCY9 (BioGRID) [PMID 29507755]; ADGRA3 (BioGRID) [PMID 29507755].
VIRMA interacts with ADGRE5 (BioGRID) [PMID 29507755]; ADGRG6 (BioGRID) [PMID 29507755]; ADGRL1 (BioGRID) [PMID 29507755]; ADNP2 (BioGRID) [PMID 29507755]; ADRB2 (BioGRID) [PMID 29507755]; AFAP1 (BioGRID) [PMID 29507755]; AFAP1L1 (BioGRID) [PMID 29507755]; AFF1 (BioGRID) [PMID 29507755]; AFF3 (BioGRID) [PMID 29507755]; AFF4 (BioGRID) [PMID 29507755]; AFG2A (BioGRID) [PMID 29507755]; AFG3L2 (BioGRID) [PMID 29507755]; AGAP1 (BioGRID) [PMID 29507755]; AGK (BioGRID) [PMID 29507755]; AGL (BioGRID) [PMID 29507755]; AGO1 (BioGRID) [PMID 29507755]; AGO2 (BioGRID) [PMID 29507755]; AGO3 (BioGRID) [PMID 29507755]; AGPAT1 (BioGRID) [PMID 29507755]; AGPS (BioGRID) [PMID 29507755]; AGRN (BioGRID) [PMID 29507755]; AHCTF1 (BioGRID) [PMID 29507755]; AHCTF1P1 (BioGRID) [PMID 29507755]; AHDC1 (BioGRID) [PMID 29507755]; AHI1 (BioGRID) [PMID 29507755].
VIRMA interacts with AHNAK (BioGRID) [PMID 29507755]; AHNAK2 (BioGRID) [PMID 29507755]; AHR (BioGRID) [PMID 29507755]; AHRR (BioGRID) [PMID 29507755]; AHSA1 (BioGRID) [PMID 29507755]; AIFM1 (BioGRID) [PMID 29507755]; AIMP1 (BioGRID) [PMID 29507755]; AIMP2 (BioGRID) [PMID 29507755]; AJM1 (BioGRID) [PMID 29507755]; AKAP11 (BioGRID) [PMID 29507755]; AKAP12 (BioGRID) [PMID 29507755]; AKAP13 (BioGRID) [PMID 29507755]; AKAP2 (BioGRID) [PMID 29507755]; AKAP6 (BioGRID) [PMID 29507755]; AKAP8 (BioGRID) [PMID 29507755]; AKAP9 (BioGRID) [PMID 29507755]; AKNA (BioGRID) [PMID 29507755]; AKT3 (BioGRID) [PMID 29507755]; ALB (BioGRID) [PMID 29507755]; ALDH18A1 (BioGRID) [PMID 29507755]; ALDH3A2 (BioGRID) [PMID 29507755]; ALDOA (BioGRID) [PMID 29507755]; ALDOC (BioGRID) [PMID 29507755]; ALG11 (BioGRID) [PMID 29507755]; ALMS1 (BioGRID) [PMID 29507755].
VIRMA interacts with ALPI (BioGRID) [PMID 29507755]; ALPK2 (BioGRID) [PMID 29507755]; ALYREF (BioGRID) [PMID 15998806, 29507755]; AMBRA1 (BioGRID) [PMID 29507755]; AMER1 (BioGRID) [PMID 29507755]; AMIGO1 (BioGRID) [PMID 29507755]; AMOTL1 (BioGRID) [PMID 29507755]; AMOTL2 (BioGRID) [PMID 29507755]; AMZ1 (BioGRID) [PMID 29507755]; ANAPC1 (BioGRID) [PMID 29507755]; ANAPC15 (BioGRID) [PMID 33961781]; ANAPC7 (BioGRID) [PMID 29507755]; ANK1 (BioGRID) [PMID 29507755]; ANKFY1 (BioGRID) [PMID 29507755]; ANKHD1 (BioGRID) [PMID 29507755]; ANKHD1-EIF4EBP3 (BioGRID) [PMID 29507755]; ANKIB1 (BioGRID) [PMID 29507755]; ANKLE2 (BioGRID) [PMID 29507755]; ANKRD11 (BioGRID) [PMID 29507755]; ANKRD12 (BioGRID) [PMID 29507755]; ANKRD17 (BioGRID) [PMID 29507755]; ANKRD18B (BioGRID) [PMID 29507755]; ANKRD18CP (BioGRID) [PMID 29507755]; ANKRD26 (BioGRID) [PMID 29507755]; ANKRD28 (BioGRID) [PMID 29507755].
VIRMA interacts with ANKRD33B (BioGRID) [PMID 29507755]; ANKRD36 (BioGRID) [PMID 29507755]; ANKRD36B (BioGRID) [PMID 29507755]; ANKRD36BP1 (BioGRID) [PMID 29507755]; ANKRD36C (BioGRID) [PMID 29507755]; ANKRD44 (BioGRID) [PMID 29507755]; ANKRD50 (BioGRID) [PMID 29507755, 33961781]; ANKS1A (BioGRID) [PMID 29507755]; ANKS1B (BioGRID) [PMID 29507755]; ANLN (BioGRID) [PMID 29507755]; ANO2 (BioGRID) [PMID 29507755]; ANO4 (BioGRID) [PMID 29507755]; ANO6 (BioGRID) [PMID 29507755]; ANO7 (BioGRID) [PMID 29507755]; ANOS1 (BioGRID) [PMID 29507755]; ANXA13 (BioGRID) [PMID 29507755]; ANXA2 (BioGRID) [PMID 29507755]; ANXA6 (BioGRID) [PMID 29507755]; AP1B1 (BioGRID) [PMID 29507755]; AP2A1 (BioGRID) [PMID 29507755]; AP2B1 (BioGRID) [PMID 29507755]; AP3B1 (BioGRID) [PMID 29395067]; AP3D1 (BioGRID) [PMID 29395067, 29507755]; AP3M1 (BioGRID) [PMID 29507755]; AP3S1 (BioGRID) [PMID 29395067].
VIRMA interacts with AP5B1 (BioGRID) [PMID 29507755]; APBB2 (BioGRID) [PMID 29507755]; APC (BioGRID) [PMID 29395067, 29507755]; APC2 (BioGRID) [PMID 29507755]; APEX1 (BioGRID) [PMID 29507755]; APMAP (BioGRID) [PMID 29507755]; APOBEC3F (BioGRID) [PMID 29507755]; APP (BioGRID) [PMID 29507755]; APRT (BioGRID) [PMID 29507755]; AQR (BioGRID) [PMID 29507755]; AR (BioGRID) [PMID 29507755]; ARAP2 (BioGRID) [PMID 29507755]; ARCN1 (BioGRID) [PMID 29507755]; ARF1 (BioGRID) [PMID 29507755]; ARF4 (BioGRID) [PMID 29507755]; ARFGEF1 (BioGRID) [PMID 29507755]; ARFGEF2 (BioGRID) [PMID 29507755]; ARFGEF3 (BioGRID) [PMID 29507755]; ARHGAP10 (BioGRID) [PMID 29507755]; ARHGAP11B (BioGRID) [PMID 29507755]; ARHGAP12 (BioGRID) [PMID 29395067]; ARHGAP20 (BioGRID) [PMID 29507755]; ARHGAP21 (BioGRID) [PMID 29507755]; ARHGAP23 (BioGRID) [PMID 29507755]; ARHGAP26 (BioGRID) [PMID 29507755].
VIRMA interacts with ARHGAP28 (BioGRID) [PMID 29507755]; ARHGAP29 (BioGRID) [PMID 29507755]; ARHGAP30 (BioGRID) [PMID 29507755]; ARHGAP31 (BioGRID) [PMID 29507755]; ARHGAP32 (BioGRID) [PMID 29507755]; ARHGAP35 (BioGRID) [PMID 29507755]; ARHGAP39 (BioGRID) [PMID 29507755]; ARHGAP42 (BioGRID) [PMID 29507755]; ARHGEF10 (BioGRID) [PMID 29507755]; ARHGEF11 (BioGRID) [PMID 29507755]; ARHGEF12 (BioGRID) [PMID 29507755]; ARHGEF17 (BioGRID) [PMID 29507755]; ARHGEF18 (BioGRID) [PMID 29507755]; ARHGEF2 (BioGRID) [PMID 29507755]; ARHGEF26 (BioGRID) [PMID 29507755]; ARHGEF28 (BioGRID) [PMID 29507755]; ARHGEF40 (BioGRID) [PMID 29507755]; ARHGEF7 (BioGRID) [PMID 29507755]; ARID1A (BioGRID) [PMID 29507755]; ARID1B (BioGRID) [PMID 29507755]; ARID2 (BioGRID) [PMID 29507755]; ARID4B (BioGRID) [PMID 29507755]; ARID5B (BioGRID) [PMID 29507755]; ARL1 (BioGRID) [PMID 29507755]; ARL6IP5 (BioGRID) [PMID 29507755].
VIRMA interacts with ARL8A (BioGRID) [PMID 29507755]; ARMC8 (BioGRID) [PMID 29507755]; ARMH4 (BioGRID) [PMID 29507755]; ARRB1 (BioGRID) [PMID 29507755]; ARSB (BioGRID) [PMID 29507755]; ASAP1 (BioGRID) [PMID 29507755]; ASAP2 (BioGRID) [PMID 29507755]; ASCC3 (BioGRID) [PMID 29507755]; ASH1L (BioGRID) [PMID 29507755]; ASPH (BioGRID) [PMID 29507755]; ASS1 (BioGRID) [PMID 29507755]; ASXL1 (BioGRID) [PMID 29507755]; ASXL2 (BioGRID) [PMID 29507755]; ATAD2 (BioGRID) [PMID 29507755]; ATAD2B (BioGRID) [PMID 29507755]; ATAD3A (BioGRID) [PMID 29507755]; ATF1 (BioGRID) [PMID 29507755]; ATF7IP (BioGRID) [PMID 29507755]; ATG2A (BioGRID) [PMID 29507755]; ATG2B (BioGRID) [PMID 29507755]; ATL2 (BioGRID) [PMID 29507755]; ATL3 (BioGRID) [PMID 29507755]; ATM (BioGRID) [PMID 29507755]; ATP10D (BioGRID) [PMID 29507755]; ATP11A (BioGRID) [PMID 29507755].
VIRMA interacts with ATP11C (BioGRID) [PMID 29507755]; ATP13A3 (BioGRID) [PMID 29507755]; ATP1A1 (BioGRID) [PMID 29507755]; ATP1B1 (BioGRID) [PMID 29507755]; ATP1B3 (BioGRID) [PMID 29507755]; ATP2A2 (BioGRID) [PMID 29507755]; ATP2B1 (BioGRID) [PMID 29507755]; ATP2B4 (BioGRID) [PMID 29507755]; ATP5F1A (BioGRID) [PMID 29507755]; ATP5F1B (BioGRID) [PMID 29507755]; ATP5F1C (BioGRID) [PMID 29507755]; ATP5MF (BioGRID) [PMID 29507755]; ATP5MG (BioGRID) [PMID 29507755]; ATP5MK (BioGRID) [PMID 29507755]; ATP5PB (BioGRID) [PMID 29507755]; ATP5PD (BioGRID) [PMID 29507755]; ATP5PF (BioGRID) [PMID 29507755]; ATP5PO (BioGRID) [PMID 29507755]; ATP6V0A4 (BioGRID) [PMID 29507755]; ATP6V1A (BioGRID) [PMID 29507755]; ATP6V1B2 (BioGRID) [PMID 29507755]; ATP7A (BioGRID) [PMID 29507755]; ATP7B (BioGRID) [PMID 29507755]; ATP8A1 (BioGRID) [PMID 29507755]; ATP8B1 (BioGRID) [PMID 29507755].
VIRMA interacts with ATP8B2 (BioGRID) [PMID 29507755]; ATP9A (BioGRID) [PMID 29507755]; ATP9B (BioGRID) [PMID 29507755]; ATR (BioGRID) [PMID 29507755]; ATRN (BioGRID) [PMID 29507755]; ATRX (BioGRID) [PMID 29507755]; ATXN1 (BioGRID) [PMID 29507755]; ATXN10 (BioGRID) [PMID 29507755]; ATXN2 (BioGRID) [PMID 29507755]; AXL (BioGRID) [PMID 29507755]; B3GALT6 (BioGRID) [PMID 29507755]; BABAM2 (BioGRID) [PMID 29507755]; BACH1 (IntAct/BioGRID) [PMID 26496610, 29507755]; BAG2 (BioGRID) [PMID 29507755]; BAG6 (BioGRID) [PMID 29507755]; BAHCC1 (BioGRID) [PMID 29507755]; BAHD1 (BioGRID) [PMID 29507755]; BAK1 (BioGRID) [PMID 29507755]; BASP1 (BioGRID) [PMID 29507755]; BAX (BioGRID) [PMID 29507755]; BAZ1B (BioGRID) [PMID 29507755]; BAZ2A (BioGRID) [PMID 29507755]; BBS9 (BioGRID) [PMID 29507755]; BBX (BioGRID) [PMID 29507755]; BCAR3 (BioGRID) [PMID 29507755].
VIRMA interacts with BCAS3 (BioGRID) [PMID 29507755]; BCAS4 (BioGRID) [PMID 29507755]; BCL2 (BioGRID) [PMID 29507755]; BCL2L13 (BioGRID) [PMID 29507755]; BCL9 (BioGRID) [PMID 29507755]; BCL9L (BioGRID) [PMID 29507755]; BCLAF1 (IntAct/BioGRID) [PMID 26496610]; BCOR (BioGRID) [PMID 29507755]; BCORL1 (BioGRID) [PMID 29507755]; BCR (BioGRID) [PMID 29507755]; BDP1 (BioGRID) [PMID 29507755]; BEND3 (BioGRID) [PMID 29507755]; BEND3P3 (BioGRID) [PMID 29507755]; BHLHE40 (BioGRID) [PMID 29507755]; BICC1 (BioGRID) [PMID 29507755]; BICD1 (BioGRID) [PMID 29507755]; BICD2 (BioGRID) [PMID 29507755]; BICRAL (BioGRID) [PMID 29507755]; BIRC6 (BioGRID) [PMID 29507755]; BLTP1 (BioGRID) [PMID 29507755]; BLTP2 (BioGRID) [PMID 29507755]; BLTP3A (BioGRID) [PMID 29507755]; BMF (BioGRID) [PMID 29507755]; BMI1 (BioGRID) [PMID 24457600]; BMP2K (BioGRID) [PMID 29507755].
VIRMA interacts with BMPR2 (BioGRID) [PMID 29507755]; BMS1 (BioGRID) [PMID 29507755]; BNC2 (BioGRID) [PMID 29507755]; BOD1L1 (BioGRID) [PMID 29507755]; BOLA2 (BioGRID) [PMID 29507755]; BOLA2B (BioGRID) [PMID 29507755]; BPNT2 (BioGRID) [PMID 29507755]; BPTF (BioGRID) [PMID 26344197, 29507755]; BRAF (BioGRID) [PMID 29507755]; BRCA2 (BioGRID) [PMID 29507755]; BRD1 (BioGRID) [PMID 29507755]; BRD10 (BioGRID) [PMID 29507755]; BRD3 (BioGRID) [PMID 29507755]; BRD4 (BioGRID) [PMID 29507755, 32416067]; BRPF1 (BioGRID) [PMID 29507755]; BRPF3 (BioGRID) [PMID 29507755]; BRWD3 (BioGRID) [PMID 29507755]; BSG (BioGRID) [PMID 29507755]; BSN (BioGRID) [PMID 29507755]; BTBD7 (BioGRID) [PMID 29507755]; BTBD8 (BioGRID) [PMID 29507755]; BTBD9 (BioGRID) [PMID 29507755]; BTN2A1 (BioGRID) [PMID 29507755]; BTN2A3P (BioGRID) [PMID 29507755]; BUD31 (BioGRID) [PMID 29507755].
VIRMA interacts with C15orf39 (BioGRID) [PMID 29507755]; C19orf44 (BioGRID) [PMID 29507755]; C1QBP (BioGRID) [PMID 29507755]; C1QTNF8 (BioGRID) [PMID 29507755]; C1RL-AS1 (BioGRID) [PMID 29507755]; C1orf226 (BioGRID) [PMID 29507755]; C2CD3 (BioGRID) [PMID 29507755]; C3 (BioGRID) [PMID 29507755]; C4A (BioGRID) [PMID 29507755]; CABIN1 (BioGRID) [PMID 29507755]; CACHD1 (BioGRID) [PMID 29507755]; CACNA1D (BioGRID) [PMID 29507755]; CACNA1H (BioGRID) [PMID 29507755]; CACNA2D1 (BioGRID) [PMID 29507755]; CACYBP (BioGRID) [PMID 29507755]; CAD (BioGRID) [PMID 29507755]; CALD1 (BioGRID) [PMID 29507755]; CALR (BioGRID) [PMID 29507755]; CALU (BioGRID) [PMID 29507755]; CAMK1D (BioGRID) [PMID 29507755]; CAMSAP1 (BioGRID) [PMID 29507755]; CAMSAP2 (BioGRID) [PMID 29507755]; CAND1 (BioGRID) [PMID 29507755]; CANX (BioGRID) [PMID 29507755]; CAP1 (BioGRID) [PMID 29507755].
VIRMA interacts with CAP2 (BioGRID) [PMID 29507755]; CAPN2 (BioGRID) [PMID 29507755]; CAPRIN1 (BioGRID) [PMID 29507755]; CAPZA1 (BioGRID) [PMID 29507755]; CAPZA2 (BioGRID) [PMID 29507755]; CAPZB (BioGRID) [PMID 29507755]; CARMIL1 (BioGRID) [PMID 29507755]; CASK (BioGRID) [PMID 29507755]; CASKIN2 (BioGRID) [PMID 29507755]; CASP14 (BioGRID) [PMID 29507755]; CASP8AP2 (BioGRID) [PMID 29507755]; CAST (BioGRID) [PMID 29507755]; CASZ1 (BioGRID) [PMID 29507755]; CAV1 (BioGRID) [PMID 29507755]; CBL (BioGRID) [PMID 29507755]; CBLL1 (IntAct/BioGRID) [PMID 26344197, 29395067, 29507755]; CBLL2 (IntAct/BioGRID) [PMID 26186194, 28514442, 33961781]; CBX3 (BioGRID) [PMID 35831314]; CBX4 (BioGRID) [PMID 29507755]; CBX6 (BioGRID) [PMID 29507755]; CCAR1 (BioGRID) [PMID 29507755]; CCAR2 (BioGRID) [PMID 29507755]; CCDC134 (BioGRID) [PMID 29507755]; CCDC142 (BioGRID) [PMID 29507755]; CCDC144BP (BioGRID) [PMID 29507755].
VIRMA interacts with CCDC144CP (BioGRID) [PMID 29507755]; CCDC15 (BioGRID) [PMID 29507755]; CCDC171 (BioGRID) [PMID 29507755]; CCDC57 (BioGRID) [PMID 29507755]; CCDC6 (BioGRID) [PMID 29507755]; CCDC7 (BioGRID) [PMID 29507755]; CCDC80 (BioGRID) [PMID 29507755]; CCDC85C (BioGRID) [PMID 29507755]; CCDC87 (BioGRID) [PMID 29507755]; CCDC88A (BioGRID) [PMID 29507755]; CCDC88C (BioGRID) [PMID 29507755]; CCDC93 (BioGRID) [PMID 29507755]; CCNB1 (BioGRID) [PMID 29507755]; CCNT1 (BioGRID) [PMID 29507755]; CCP110 (IntAct) [PMID 35709258]; CCSER1 (BioGRID) [PMID 29507755]; CCSER2 (BioGRID) [PMID 29507755]; CCT2 (BioGRID) [PMID 29507755]; CCT3 (BioGRID) [PMID 29507755]; CCT4 (BioGRID) [PMID 29507755]; CCT5 (BioGRID) [PMID 29507755]; CCT6A (BioGRID) [PMID 29507755]; CCT7 (BioGRID) [PMID 29507755]; CCT8 (BioGRID) [PMID 29507755]; CD109 (BioGRID) [PMID 29507755].
VIRMA interacts with CD2AP (BioGRID) [PMID 29507755]; CD2BP2 (BioGRID) [PMID 29507755]; CD44 (BioGRID) [PMID 29507755]; CDC14A (BioGRID) [PMID 29507755]; CDC42BPA (BioGRID) [PMID 29507755]; CDC42BPB (BioGRID) [PMID 29507755]; CDC42EP2 (BioGRID) [PMID 29507755]; CDC5L (BioGRID) [PMID 29507755]; CDC73 (BioGRID) [PMID 29507755]; CDCA2 (BioGRID) [PMID 29507755]; CDH2 (BioGRID) [PMID 29507755]; CDHR5 (BioGRID) [PMID 29507755]; CDK12 (BioGRID) [PMID 29507755]; CDK13 (BioGRID) [PMID 29507755]; CDK14 (BioGRID) [PMID 29507755]; CDK2AP1 (BioGRID) [PMID 29507755]; CDK5R1 (BioGRID) [PMID 29507755]; CDK5RAP2 (BioGRID) [PMID 29507755]; CDK6 (BioGRID) [PMID 29507755]; CDKL5 (BioGRID) [PMID 29507755]; CDON (BioGRID) [PMID 29507755]; CDS2 (BioGRID) [PMID 29507755]; CDYL (BioGRID) [PMID 29507755]; CDYL2 (BioGRID) [PMID 29507755]; CELSR1 (BioGRID) [PMID 29507755].
VIRMA interacts with CELSR2 (BioGRID) [PMID 29507755]; CELSR3 (BioGRID) [PMID 29507755]; CEMIP2 (BioGRID) [PMID 29507755]; CENPA (BioGRID) [PMID 15009096]; CENPBD1P (BioGRID) [PMID 29507755]; CENPE (BioGRID) [PMID 29507755]; CENPF (BioGRID) [PMID 29507755]; CENPI (BioGRID) [PMID 29507755]; CENPJ (BioGRID) [PMID 29507755]; CEP104 (BioGRID) [PMID 29507755]; CEP112 (BioGRID) [PMID 29507755]; CEP128 (BioGRID) [PMID 29507755]; CEP131 (BioGRID) [PMID 29395067]; CEP152 (BioGRID) [PMID 29507755]; CEP162 (BioGRID) [PMID 29507755]; CEP170 (BioGRID) [PMID 29507755]; CEP192 (BioGRID) [PMID 29507755]; CEP295 (BioGRID) [PMID 29507755]; CEP350 (BioGRID) [PMID 29395067, 29507755]; CEP55 (BioGRID) [PMID 29507755]; CEP68 (BioGRID) [PMID 29507755]; CEP72 (BioGRID) [PMID 29507755]; CEP76 (BioGRID) [PMID 29507755]; CEP85L (BioGRID) [PMID 29507755]; CEP97 (BioGRID) [PMID 29395067, 29507755].
VIRMA interacts with CERS2 (BioGRID) [PMID 29507755]; CFAP141 (BioGRID) [PMID 33961781]; CFAP97 (BioGRID) [PMID 29507755]; CFL1 (BioGRID) [PMID 29507755]; CGAS (BioGRID) [PMID 29507755]; CGNL1 (BioGRID) [PMID 29507755]; CHAMP1 (BioGRID) [PMID 29507755]; CHCHD3 (BioGRID) [PMID 29507755]; CHD1 (BioGRID) [PMID 29507755]; CHD3 (BioGRID) [PMID 28977666, 29507755]; CHD4 (BioGRID) [PMID 28977666, 29507755]; CHD5 (BioGRID) [PMID 29507755]; CHD6 (BioGRID) [PMID 29507755]; CHD7 (BioGRID) [PMID 29507755]; CHD8 (BioGRID) [PMID 29507755]; CHD9 (BioGRID) [PMID 29507755]; CHERP (BioGRID) [PMID 29507755]; CHPF2 (BioGRID) [PMID 29507755]; CHST11 (BioGRID) [PMID 29507755]; CHST15 (BioGRID) [PMID 29507755]; CHST3 (BioGRID) [PMID 29507755]; CHSY1 (BioGRID) [PMID 29507755]; CHSY3 (BioGRID) [PMID 29507755]; CIAO2B (BioGRID) [PMID 29507755]; CIC (BioGRID) [PMID 29507755].
VIRMA interacts with CIRBP (BioGRID) [PMID 29507755]; CISD1 (BioGRID) [PMID 29507755]; CIT (BioGRID) [PMID 29507755, 31586073]; CKAP4 (BioGRID) [PMID 29507755]; CKAP5 (BioGRID) [PMID 29507755]; CLASP1 (BioGRID) [PMID 29507755]; CLASP2 (BioGRID) [PMID 29507755]; CLCN4 (BioGRID) [PMID 29507755]; CLCN5 (BioGRID) [PMID 29507755]; CLEC16A (BioGRID) [PMID 29507755]; CLIC1 (BioGRID) [PMID 29507755]; CLIP1 (BioGRID) [PMID 29507755]; CLIP2 (BioGRID) [PMID 29507755]; CLK3 (IntAct/BioGRID) [PMID 28514442, 33961781]; CLMN (BioGRID) [PMID 29507755]; CLNS1A (BioGRID) [PMID 29507755]; CLPB (BioGRID) [PMID 29507755]; CLPTM1 (BioGRID) [PMID 29507755]; CLPTM1L (BioGRID) [PMID 29507755]; CLSTN1 (BioGRID) [PMID 29507755]; CLTC (BioGRID) [PMID 29507755]; CLTCL1 (BioGRID) [PMID 29507755]; CLU (BioGRID) [PMID 29507755]; CMBL (BioGRID) [PMID 29507755]; CMYA5 (BioGRID) [PMID 29507755].
VIRMA interacts with CNIH4 (BioGRID) [PMID 29507755]; CNNM2 (BioGRID) [PMID 29507755]; CNNM4 (BioGRID) [PMID 29507755]; CNOT1 (BioGRID) [PMID 29507755]; CNOT6L (BioGRID) [PMID 29507755]; CNP (BioGRID) [PMID 29507755]; CNST (BioGRID) [PMID 29507755]; CNTNAP3 (BioGRID) [PMID 29507755]; CNTRL (BioGRID) [PMID 29507755]; COBL (BioGRID) [PMID 29507755]; COG1 (BioGRID) [PMID 29507755]; COG8 (BioGRID) [PMID 29507755]; COL12A1 (BioGRID) [PMID 29507755]; COL15A1 (BioGRID) [PMID 29507755]; COL4A1 (BioGRID) [PMID 29507755]; COL4A2 (BioGRID) [PMID 29507755]; COL5A1 (BioGRID) [PMID 29507755]; COL6A4P1 (BioGRID) [PMID 29507755]; COPA (BioGRID) [PMID 29507755]; COPB1 (BioGRID) [PMID 29507755]; COPB2 (BioGRID) [PMID 29507755]; COPE (BioGRID) [PMID 29507755]; COPG1 (BioGRID) [PMID 29507755]; COPG2 (BioGRID) [PMID 29507755]; COPRS (BioGRID) [PMID 29507755].
VIRMA interacts with COPS2 (BioGRID) [PMID 29507755]; COPS3 (BioGRID) [PMID 29507755]; COPS4 (BioGRID) [PMID 29507755]; COPS5 (BioGRID) [PMID 29507755]; COPS7A (BioGRID) [PMID 29507755]; COPS7B (BioGRID) [PMID 29507755]; CORO2A (BioGRID) [PMID 29507755]; COX4I1 (BioGRID) [PMID 29507755]; COX5A (BioGRID) [PMID 29507755]; CPD (BioGRID) [PMID 29507755]; CPEB2 (BioGRID) [PMID 29507755]; CPEB3 (BioGRID) [PMID 29507755]; CPEB4 (BioGRID) [PMID 29507755]; CPLANE1 (BioGRID) [PMID 29507755]; CPS1 (BioGRID) [PMID 29507755]; CPSF1 (BioGRID) [PMID 29395067]; CPSF6 (IntAct/BioGRID) [PMID 29507755, 35271311]; CPT1A (BioGRID) [PMID 29507755]; CRACD (BioGRID) [PMID 29507755]; CREBBP (BioGRID) [PMID 29507755]; CREBRF (BioGRID) [PMID 29507755]; CREBZF (BioGRID) [PMID 29507755]; CRIM1 (BioGRID) [PMID 29507755]; CRNKL1 (BioGRID) [PMID 29507755]; CRNN (BioGRID) [PMID 29507755].
VIRMA interacts with CRTC1 (BioGRID) [PMID 29507755]; CRYBG3 (BioGRID) [PMID 29507755]; CSDE1 (BioGRID) [PMID 29507755]; CSE1L (BioGRID) [PMID 29507755]; CSF1 (BioGRID) [PMID 29507755]; CSF1R (BioGRID) [PMID 29507755]; CSKMT (BioGRID) [PMID 29507755]; CSMD1 (BioGRID) [PMID 29507755]; CSNK1G1 (BioGRID) [PMID 29507755]; CSNK2A2 (BioGRID) [PMID 29507755]; CSPG4 (BioGRID) [PMID 29507755]; CSRP2 (BioGRID) [PMID 29507755]; CSTA (BioGRID) [PMID 29507755]; CSTF2T (BioGRID) [PMID 29507755]; CTBP1 (BioGRID) [PMID 29507755]; CTCF (BioGRID) [PMID 29507755]; CTDP1 (BioGRID) [PMID 29507755]; CTDSPL2 (BioGRID) [PMID 29507755]; CTNNA1 (BioGRID) [PMID 29507755]; CTNNB1 (BioGRID) [PMID 29507755]; CTPS1 (BioGRID) [PMID 29507755]; CTTNBP2 (BioGRID) [PMID 29507755]; CTTNBP2NL (BioGRID) [PMID 29507755]; CUL1 (BioGRID) [PMID 29507755]; CUL4A (BioGRID) [PMID 29507755, 35831314].
VIRMA interacts with CUX1 (BioGRID) [PMID 29507755]; CYB5B (BioGRID) [PMID 29507755]; CYB5R3 (BioGRID) [PMID 29507755]; CYBA (BioGRID) [PMID 29507755]; CYC1 (BioGRID) [PMID 29507755]; CYCS (BioGRID) [PMID 29507755]; CYFIP1 (BioGRID) [PMID 29507755]; CYFIP2 (BioGRID) [PMID 29507755]; CYLD (BioGRID) [PMID 29507755]; CYP2T1P (BioGRID) [PMID 29507755]; CYREN (BioGRID) [PMID 33961781]; CYTH3 (BioGRID) [PMID 29507755]; DAAM1 (BioGRID) [PMID 29507755]; DAB2IP (BioGRID) [PMID 29507755]; DAG1 (BioGRID) [PMID 29507755]; DAGLA (BioGRID) [PMID 29507755]; DARS1 (BioGRID) [PMID 29507755]; DCAF1 (BioGRID) [PMID 29507755]; DCTN1 (BioGRID) [PMID 29507755]; DCTN2 (BioGRID) [PMID 29507755]; DDB1 (BioGRID) [PMID 29507755, 35831314]; DDHD1 (BioGRID) [PMID 29507755]; DDI2 (BioGRID) [PMID 29507755]; DDOST (BioGRID) [PMID 29507755]; DDR1 (BioGRID) [PMID 29507755].
VIRMA interacts with DDR2 (BioGRID) [PMID 29507755]; DDRGK1 (BioGRID) [PMID 29507755]; DDX1 (BioGRID) [PMID 29507755]; DDX10 (BioGRID) [PMID 29507755]; DDX23 (BioGRID) [PMID 29507755, 34079125]; DDX24 (BioGRID) [PMID 29507755]; DDX39A (BioGRID) [PMID 29507755]; DDX39B (BioGRID) [PMID 35271311]; DDX3X (BioGRID) [PMID 29507755]; DDX41 (IntAct) [PMID 25920683]; DDX46 (BioGRID) [PMID 29507755]; DDX5 (BioGRID) [PMID 29507755]; DEFA5 (IntAct/BioGRID) [PMID 28514442, 33961781]; DENND1B (BioGRID) [PMID 29507755]; DENND4A (BioGRID) [PMID 29507755]; DENND4C (BioGRID) [PMID 29507755]; DENND5A (BioGRID) [PMID 29507755]; DENND5B (BioGRID) [PMID 29507755]; DEPDC5 (BioGRID) [PMID 29507755]; DGKH (BioGRID) [PMID 29507755]; DHCR7 (BioGRID) [PMID 29507755]; DHTKD1 (BioGRID) [PMID 29507755]; DHX15 (BioGRID) [PMID 29507755]; DHX32 (BioGRID) [PMID 29507755]; DHX37 (BioGRID) [PMID 29507755].
VIRMA interacts with DHX38 (BioGRID) [PMID 29507755, 35831314]; DHX40 (BioGRID) [PMID 34079125]; DHX8 (BioGRID) [PMID 29507755, 34079125]; DHX9 (BioGRID) [PMID 29507755]; DIAPH1 (BioGRID) [PMID 29507755]; DIAPH2 (BioGRID) [PMID 29507755]; DIAPH3 (BioGRID) [PMID 29507755]; DICER1 (BioGRID) [PMID 29507755]; DIDO1 (BioGRID) [PMID 29507755]; DIP2B (BioGRID) [PMID 29507755]; DIS3L2 (BioGRID) [PMID 29507755]; DISC1 (IntAct/BioGRID) [PMID 29961565]; DISP1 (BioGRID) [PMID 29507755]; DISP2 (BioGRID) [PMID 29507755]; DIXDC1 (BioGRID) [PMID 29507755]; DLAT (BioGRID) [PMID 29507755]; DLST (BioGRID) [PMID 29507755]; DLSTP1 (BioGRID) [PMID 29507755]; DMWD (BioGRID) [PMID 29507755]; DMXL1 (BioGRID) [PMID 29507755]; DMXL2 (BioGRID) [PMID 29507755]; DNAJA1 (BioGRID) [PMID 29507755]; DNAJA2 (BioGRID) [PMID 29507755]; DNAJA3 (BioGRID) [PMID 29507755]; DNAJB1 (BioGRID) [PMID 29507755].
VIRMA interacts with DNAJB11 (BioGRID) [PMID 29507755]; DNAJC13 (BioGRID) [PMID 29507755]; DNAJC21 (BioGRID) [PMID 29507755]; DNAJC30 (BioGRID) [PMID 29507755]; DNAJC6 (BioGRID) [PMID 29507755]; DNM2 (BioGRID) [PMID 29507755]; DNM3 (BioGRID) [PMID 29507755]; DNMBP (BioGRID) [PMID 29507755]; DNMT1 (BioGRID) [PMID 29507755]; DOCK1 (BioGRID) [PMID 29507755]; DOCK10 (BioGRID) [PMID 29507755]; DOCK11 (BioGRID) [PMID 29507755]; DOCK4 (BioGRID) [PMID 29507755]; DOCK5 (BioGRID) [PMID 29507755]; DOCK7 (BioGRID) [PMID 29507755]; DOCK9 (BioGRID) [PMID 29507755]; DOP1A (BioGRID) [PMID 29507755]; DOP1B (BioGRID) [PMID 29507755]; DOT1L (BioGRID) [PMID 29507755]; DPF3 (BioGRID) [PMID 29507755]; DPM1 (BioGRID) [PMID 29507755]; DPP7 (BioGRID) [PMID 29507755]; DPY30 (BioGRID) [PMID 29507755]; DPYD (BioGRID) [PMID 29507755]; DPYSL2 (BioGRID) [PMID 29507755].
VIRMA interacts with DROSHA (BioGRID) [PMID 29507755]; DSE (BioGRID) [PMID 29507755]; DSEL (BioGRID) [PMID 29507755]; DSG2 (BioGRID) [PMID 29507755]; DSP (BioGRID) [PMID 29507755]; DST (BioGRID) [PMID 29507755]; DSTN (BioGRID) [PMID 29507755]; DSTYK (BioGRID) [PMID 29507755]; DTX4 (BioGRID) [PMID 29507755]; DUSP16 (BioGRID) [PMID 29507755]; DYNC1H1 (BioGRID) [PMID 29507755]; DYNC1I2 (BioGRID) [PMID 29507755]; DYNC2H1 (BioGRID) [PMID 29507755]; DYRK1A (BioGRID) [PMID 29507755]; DZIP1L (BioGRID) [PMID 29507755]; E2F7 (BioGRID) [PMID 29507755]; EBP (BioGRID) [PMID 29507755]; ECE1 (BioGRID) [PMID 29507755]; ECH1 (BioGRID) [PMID 29507755]; ECI2 (BioGRID) [PMID 29507755]; ECPAS (BioGRID) [PMID 29395067, 29507755]; ECSIT (BioGRID) [PMID 29507755]; EDC4 (BioGRID) [PMID 29507755]; EDF1 (BioGRID) [PMID 29507755]; EEA1 (BioGRID) [PMID 29507755].
VIRMA interacts with EEF1A1 (BioGRID) [PMID 29507755]; EEF1A2 (BioGRID) [PMID 29507755]; EEF1B2 (BioGRID) [PMID 29507755]; EEF1D (BioGRID) [PMID 29507755]; EEF1E1 (BioGRID) [PMID 29507755]; EEF1G (BioGRID) [PMID 29507755]; EEF2 (BioGRID) [PMID 29507755]; EFL1 (BioGRID) [PMID 29507755]; EFR3A (BioGRID) [PMID 29507755]; EFTUD2 (BioGRID) [PMID 22939629, 29507755]; EGFR (BioGRID) [PMID 29507755]; EHMT1 (BioGRID) [PMID 29507755]; EIF2AK3 (BioGRID) [PMID 29507755]; EIF2AK4 (BioGRID) [PMID 29507755]; EIF2B1 (BioGRID) [PMID 29507755]; EIF2B3 (BioGRID) [PMID 29507755]; EIF2B4 (BioGRID) [PMID 29507755]; EIF3A (BioGRID) [PMID 29507755]; EIF3B (BioGRID) [PMID 29507755]; EIF3C (BioGRID) [PMID 29507755]; EIF3D (BioGRID) [PMID 29507755]; EIF3E (BioGRID) [PMID 29507755]; EIF3F (BioGRID) [PMID 29507755]; EIF3G (BioGRID) [PMID 29507755]; EIF3H (BioGRID) [PMID 29507755].
VIRMA interacts with EIF3I (BioGRID) [PMID 29507755]; EIF3K (BioGRID) [PMID 29507755]; EIF3L (BioGRID) [PMID 29507755]; EIF3M (BioGRID) [PMID 29507755]; EIF4A1 (BioGRID) [PMID 29507755]; EIF4B (BioGRID) [PMID 29507755]; EIF4G1 (BioGRID) [PMID 29507755]; EIF4G3 (BioGRID) [PMID 29507755]; EIF5A (BioGRID) [PMID 29507755]; ELAC2 (BioGRID) [PMID 29507755]; ELAPOR2 (BioGRID) [PMID 29507755]; ELF1 (BioGRID) [PMID 29507755]; ELFN2 (BioGRID) [PMID 29507755]; ELMO2 (BioGRID) [PMID 29507755]; ELOA (BioGRID) [PMID 29507755]; ELP1 (BioGRID) [PMID 29507755]; ELP3 (BioGRID) [PMID 29507755]; EMBP1 (BioGRID) [PMID 29507755]; EMC1 (BioGRID) [PMID 29507755]; EMD (BioGRID) [PMID 29507755]; EML1 (BioGRID) [PMID 29507755]; EML4 (BioGRID) [PMID 29507755]; EML6 (BioGRID) [PMID 29507755]; EMSY (BioGRID) [PMID 29507755]; ENAH (BioGRID) [PMID 29507755].
VIRMA interacts with ENO1 (BioGRID) [PMID 29507755]; ENOX1 (BioGRID) [PMID 29507755]; ENOX2 (BioGRID) [PMID 29507755]; ENTPD7 (BioGRID) [PMID 29507755]; EP300 (BioGRID) [PMID 29507755]; EP400 (BioGRID) [PMID 29507755]; EPAS1 (BioGRID) [PMID 29507755]; EPB41L1 (BioGRID) [PMID 29507755]; EPB41L3 (BioGRID) [PMID 29507755]; EPG5 (BioGRID) [PMID 29507755]; EPHB2 (BioGRID) [PMID 29507755]; EPHX1 (BioGRID) [PMID 29507755]; EPPK1 (BioGRID) [PMID 29507755]; EPRS1 (BioGRID) [PMID 29507755]; EPS15L1 (BioGRID) [PMID 29507755]; ERBB2 (BioGRID) [PMID 29507755]; ERC1 (BioGRID) [PMID 29507755]; ERCC4 (BioGRID) [PMID 29507755]; ERCC6 (BioGRID) [PMID 29507755]; ERCC6L (BioGRID) [PMID 29507755]; ERCC6L2 (BioGRID) [PMID 29507755]; ERGIC1 (BioGRID) [PMID 29507755]; ERGIC2 (BioGRID) [PMID 29507755]; ERN1 (BioGRID) [PMID 29507755]; ERO1A (BioGRID) [PMID 29507755].
VIRMA interacts with ESPL1 (BioGRID) [PMID 29507755]; ESR1 (IntAct/BioGRID) [PMID 31527615]; ESR2 (BioGRID) [PMID 29509190]; ESYT1 (BioGRID) [PMID 29507755]; ETFA (BioGRID) [PMID 29507755]; ETNK1 (BioGRID) [PMID 29507755]; ETV3 (BioGRID) [PMID 29507755]; ETV6 (BioGRID) [PMID 29507755]; EVC (BioGRID) [PMID 29507755]; EVC2 (BioGRID) [PMID 29507755]; EWSR1 (BioGRID) [PMID 29507755]; EXOC1 (BioGRID) [PMID 29507755]; EXOC2 (BioGRID) [PMID 29507755]; EXOC4 (BioGRID) [PMID 29507755]; EXOC6B (BioGRID) [PMID 29507755]; EXOSC10 (BioGRID) [PMID 29507755]; EXPH5 (BioGRID) [PMID 29507755]; EXT2 (BioGRID) [PMID 29507755]; EXTL3 (BioGRID) [PMID 29507755]; EZR (BioGRID) [PMID 29507755]; F2RL3 (BioGRID) [PMID 29507755]; FAF1 (BioGRID) [PMID 29507755]; FAF2 (BioGRID) [PMID 29507755]; FAM110B (BioGRID) [PMID 29507755]; FAM117B (BioGRID) [PMID 29507755].